Organism: Homo sapiens
Source: Enrichr library ARCHS4 IDG Coexp
Set type: genes whose expression correlates most with the named gene across public RNA-seq samples
Resource: http://amp.pharm.mssm.edu/archs4

Genes (299):
SAR1A RNF2 RAB18 TWF1 ZFAND6 TTK PFN2 BRWD1 ZNF260 YWHAQ ZNF91 KIF2A IFT52 TIA1 SEPTIN7 PIK3CA OSBPL8 ARHGAP5 RSPRY1 VBP1 BTF3L4 SUB1 MAGI2 MTRNR2L8 MAPK8
EIF4E MARCHF7 FAM114A2 RB1CC1 GPBP1 CEP170 AC022182.2 GOLIM4 ORC3 FGF13 NAA15 SLC39A10 TBL1XR1 NAA25 EID1 PPP6R3 ADAM10 SNX14 RCN2 HNRNPH1 KLF7 TRAPPC6B SIRAL1 RAN GAN
MOB4 SLC16A14 RAB6A TRAPPC13 LRRC40 SNX7 TUT4 UBA6 WDR75 USP33 MED7 MTRNR2L12 CEP85L FERMT2 PLAA GABARAPL2 MSMO1 IFRD1 PHAX PAQR3 SMU1 UBE3A TMEM184C TASOR STMN1
BICC1 BCAT1 SET PDIK1L RAB8B LIN7C BZW1 RARS1 DPYSL2 CCNJ TMX1 KIF5B MIER3 PNRC2 ADH5 MB21D2 SMARCE1 BMPR1A DR1 RO60 CWC22 CTNNB1 NAP1L3 KLHL9 OSTC
NUDT21 ATAD1 COPS2 REEP3 ESCO1 PPP1CB PAPOLA VAPA WDR36 FGF12 CSNK1A1 SRP9 ARHGAP12 CCNG1 MLF1 SMC3 ZNF518B NDUFA5 HECTD2 THUMPD1 IMPACT STYX EXOC6B UBE2V2 PCNP
EIF4EP2 DNAJA2 TMEM267 ASNSD1 CACUL1 N4BP2 RNGTT RRP15 COPS8 NUDT10 CYP51A1 BBS10 DCP2 CEP57 PLS3 TRIM59 FBXO28 HBS1L SUMO1 C6orf62 GSKIP SNX6 AASDHPPT TBPL1 LCORL
PROKR1 MORF4L1 HMGCR RMI1 VPS35 SLC38A2 MED21 MTMR9 UGGT2 PAIP1 PPP2CA C1GALT1C1 LYPLA1 PHACTR2 AP3S1 DNAAF2 IARS1 PKN2 MARCHF6 PRRC1 MLLT11 BTBD10 NAE1 CTDSPL2 RAB1A
YWHAZ ERBIN SEPTIN10 ANTXR2 RP11-611O2.3 UBE2E3 HSPA13 UBLCP1 FNBP1L GPX8 AK3P3 VPS26A PSMD12 WTAP NFYB PAFAH1B2 SCFD1 ENAH CTD-2021K4.1 DDAH1 PTBP2 CALM2 ABCE1 MRPL42 ARB2A
MPZL1 GOLGA5 SMN2 DNM1L CXADR ZNF644 EIF2S1 HIGD1AP16 SMARCA5 CAPZA2 TMTC3 STRN3 GNAI3 POLR2B TAX1BP1 TUBAL3 YES1 PRKRA ZSWIM6 PTGES3 HIGD1A ZNF253 SGCE HDAC2 CAPRIN1
EXOC1 RICTOR RCHY1 KLHL7 RP1-27O5.3 SBNO1 SCOC STAM2 IFIT5 GNG12 ASAH2B CCT2 EXOC8 CHMP5 BLTP3B SKA2 VSTM2A PHF3 OBI1 API5 ASAP2 NREP SMARCAD1 SEC23A AZIN1
CNN3 ZNF451 NCBP2 NRAS PPIP5K2 CSE1L GET1 ZNF518A APC GDI2 TJP1 OPA1 EAF1 NUP54 ANKRD12 ZDBF2 TM9SF2 BAG5 BMS1P16 GOLT1B CALU DUSP12 EIF1B EXOC5 GTPBP4
GRSF1 BCAS2 USP47 MOB1A G3BP2 HSPE1-MOB4 CH17-13I23.3 SDCBP ZNF770 CAND1 UBE2G1 MORF4L2 SP3 SUMO2 SHTN1 CTD-2192J16.20 CNIH1 ATF7IP SEPTIN2 SLC4A7 SKIC3 TMEM263 TMEM74 MIB1

Set: CSNK1G3 IDG kinase ARCHS4 coexpression
